Phenotype: decreased protein localization to cell cortex during meiotic prophase I
Species: Schizosaccharomyces pombe
Database: PomBase single-locus phenotype annotations
Description: A cell phenotype in which the localization of a protein to the cell cortex is decreased during prophase of the first meiotic nuclear division.
Identifier: FYPO:0006868
Synonyms: decreased protein localisation to cell cortex during meiotic prophase I; decreased protein localization to cell cortex during prophase I; decreased protein localization to cell cortex during prophase of meiosis I; reduced protein localization to cell cortex during meiotic prophase I
Parent terms: is a abnormal protein localization during meiosis; is a abnormal protein localization to cell cortex

Genes whose perturbation gives this phenotype (2):
- its3 (1-phosphatidylinositol-4-phosphate 5-kinase): its3-1 (amino_acid_mutation, Knockdown, microscopy) PMID:28292899
- myo1 (myosin I myo1): myo1delta (deletion, microscopy) PMID:28292899
